Relations of Homo sapiens MCUR1 in curated interaction databases, through Pathway Commons

MCUR1 interacts with AARS2 (BioGRID) [PMID 32877691]; ABCB7 (BioGRID) [PMID 32877691]; ACAD9 (BioGRID) [PMID 32877691]; ACADM (BioGRID) [PMID 32877691]; ACADVL (BioGRID) [PMID 32877691]; ACAT1 (BioGRID) [PMID 32877691]; ACOT1 (BioGRID) [PMID 32877691]; ACOT2 (BioGRID) [PMID 32877691]; AFG3L2 (BioGRID) [PMID 32877691]; ALDH2 (BioGRID) [PMID 32877691]; ATP5F1B (BioGRID) [PMID 32877691]; ATP5F1D (BioGRID) [PMID 32877691]; ATP5PB (BioGRID) [PMID 32877691]; ATP5PD (BioGRID) [PMID 32877691]; ATP5PF (BioGRID) [PMID 32877691]; ATP5PO (BioGRID) [PMID 32877691]; ATPAF1 (BioGRID) [PMID 32877691]; BCS1L (BioGRID) [PMID 32877691]; CARS2 (BioGRID) [PMID 32877691]; CCDC90B (IntAct/BioGRID) [PMID 26186194, 28514442, 32877691, 33961781]; CDK5RAP1 (BioGRID) [PMID 32877691]; CLPP (BioGRID) [PMID 32877691]; CLPX (BioGRID) [PMID 32877691]; CLUH (BioGRID) [PMID 32877691]; COQ5 (BioGRID) [PMID 32877691].
MCUR1 interacts with COQ8B (BioGRID) [PMID 32877691]; COQ9 (BioGRID) [PMID 32877691]; COX15 (BioGRID) [PMID 32877691]; COX4I1 (BioGRID) [PMID 32877691]; COX5A (BioGRID) [PMID 32877691]; CPT2 (IntAct/BioGRID) [PMID 28514442, 32877691, 33961781]; CS (BioGRID) [PMID 32877691]; DAP3 (BioGRID) [PMID 32877691]; DARS2 (BioGRID) [PMID 32877691]; DHX30 (BioGRID) [PMID 32877691]; DLAT (BioGRID) [PMID 32877691]; DLST (BioGRID) [PMID 32877691]; DNAJA3 (BioGRID) [PMID 32877691]; ECHS1 (BioGRID) [PMID 32877691]; ECSIT (BioGRID) [PMID 32877691]; ELAC2 (BioGRID) [PMID 32877691]; ERAL1 (BioGRID) [PMID 32877691]; ETFA (BioGRID) [PMID 32877691]; ETFB (BioGRID) [PMID 32877691]; FAF2 (IntAct/BioGRID) [PMID 26186194, 28514442, 33961781]; FASTKD1 (BioGRID) [PMID 32877691]; FASTKD2 (BioGRID) [PMID 32877691]; FASTKD5 (BioGRID) [PMID 32877691]; FBXO28 (BioGRID) [PMID 32877691]; FECH (BioGRID) [PMID 32877691].
MCUR1 interacts with FLAD1 (BioGRID) [PMID 32877691]; FLOT1 (BioGRID) [PMID 32877691]; FLOT2 (BioGRID) [PMID 32877691]; GARS1 (BioGRID) [PMID 32877691]; GATB (BioGRID) [PMID 32877691]; GFM1 (BioGRID) [PMID 32877691]; GLS (BioGRID) [PMID 32877691]; GLUD1 (BioGRID) [PMID 32877691]; GRPEL1 (BioGRID) [PMID 32877691]; GRSF1 (BioGRID) [PMID 32877691]; GTPBP3 (BioGRID) [PMID 32877691]; GUF1 (BioGRID) [PMID 32877691]; HADHA (BioGRID) [PMID 32877691]; HSDL2 (BioGRID) [PMID 32877691]; HSPA9 (BioGRID) [PMID 32877691]; HSPD1 (BioGRID) [PMID 32877691]; HSPE1 (BioGRID) [PMID 32877691]; IARS2 (BioGRID) [PMID 32877691]; IMMT (BioGRID) [PMID 32877691]; IVD (BioGRID) [PMID 32877691]; LARS2 (BioGRID) [PMID 32877691]; LETM1 (BioGRID) [PMID 32877691]; LONP1 (BioGRID) [PMID 32877691]; LRPPRC (BioGRID) [PMID 32877691]; LUC7L2 (BioGRID) [PMID 34907164].
MCUR1 interacts with MCU (IntAct/DIP) [PMID 23178883]; MDH2 (BioGRID) [PMID 32877691]; ME2 (BioGRID) [PMID 32877691]; MIPEP (BioGRID) [PMID 32877691]; MMAB (BioGRID) [PMID 32877691]; MMUT (BioGRID) [PMID 32877691]; MRPL12 (BioGRID) [PMID 32877691]; MRPL27 (BioGRID) [PMID 32877691]; MRPL37 (BioGRID) [PMID 32877691]; MRPL4 (BioGRID) [PMID 32877691]; MRPL44 (BioGRID) [PMID 32877691]; MRPL45 (BioGRID) [PMID 32877691]; MRPL47 (BioGRID) [PMID 32877691]; MRPL53 (BioGRID) [PMID 32877691]; MRPS10 (BioGRID) [PMID 32877691]; MRPS14 (BioGRID) [PMID 32877691]; MRPS16 (BioGRID) [PMID 32877691]; MRPS17 (BioGRID) [PMID 32877691]; MRPS18B (BioGRID) [PMID 32877691]; MRPS2 (BioGRID) [PMID 32877691]; MRPS22 (BioGRID) [PMID 32877691]; MRPS23 (BioGRID) [PMID 32877691]; MRPS24 (BioGRID) [PMID 32877691]; MRPS25 (BioGRID) [PMID 32877691]; MRPS26 (BioGRID) [PMID 32877691].
MCUR1 interacts with MRPS27 (BioGRID) [PMID 32877691]; MRPS28 (BioGRID) [PMID 32877691]; MRPS30 (BioGRID) [PMID 32877691]; MRPS31 (BioGRID) [PMID 32877691]; MRPS33 (BioGRID) [PMID 32877691]; MRPS34 (BioGRID) [PMID 32877691]; MRPS35 (BioGRID) [PMID 32877691]; MRPS5 (BioGRID) [PMID 32877691]; MRPS6 (BioGRID) [PMID 32877691]; MRPS7 (BioGRID) [PMID 32877691]; MRPS9 (BioGRID) [PMID 32877691]; MT-CO2 (BioGRID) [PMID 32877691]; MTHFD2 (BioGRID) [PMID 32877691]; MTIF2 (BioGRID) [PMID 32877691]; NDUFA12 (BioGRID) [PMID 32877691]; NDUFA2 (BioGRID) [PMID 32877691]; NDUFA5 (BioGRID) [PMID 32877691]; NDUFA6 (BioGRID) [PMID 32877691]; NDUFA7 (BioGRID) [PMID 32877691]; NDUFA9 (BioGRID) [PMID 32877691]; NDUFAF1 (BioGRID) [PMID 32877691]; NDUFAF4 (BioGRID) [PMID 32877691]; NDUFB10 (BioGRID) [PMID 32877691]; NDUFS1 (BioGRID) [PMID 32877691]; NDUFS2 (BioGRID) [PMID 32877691].
MCUR1 interacts with NDUFS3 (BioGRID) [PMID 32877691]; NDUFS4 (BioGRID) [PMID 32877691]; NDUFS6 (BioGRID) [PMID 32877691]; NDUFS7 (BioGRID) [PMID 32877691]; NDUFS8 (BioGRID) [PMID 32877691]; NDUFV1 (BioGRID) [PMID 32877691]; NDUFV2 (BioGRID) [PMID 32877691]; NDUFV3 (BioGRID) [PMID 32877691]; NFU1 (BioGRID) [PMID 32877691]; NIPSNAP1 (BioGRID) [PMID 32877691]; NME4 (BioGRID) [PMID 32877691]; NNT (BioGRID) [PMID 32877691]; NOA1 (BioGRID) [PMID 32877691]; NT5DC2 (BioGRID) [PMID 32877691]; NTSR1 (BioGRID) [PMID 33961781]; NUDT19 (BioGRID) [PMID 32877691]; OCIAD1 (BioGRID) [PMID 32877691]; OGDH (BioGRID) [PMID 32877691]; OXA1L (BioGRID) [PMID 32877691]; PAM16 (BioGRID) [PMID 32877691]; PDE12 (BioGRID) [PMID 32877691]; PDHA1 (BioGRID) [PMID 32877691]; PDHB (BioGRID) [PMID 32877691]; PDK1 (BioGRID) [PMID 32877691]; PDPR (BioGRID) [PMID 32877691].
MCUR1 interacts with PDSS2 (BioGRID) [PMID 32877691]; PHB1 (BioGRID) [PMID 32877691]; PHB2 (BioGRID) [PMID 32877691]; PITRM1 (BioGRID) [PMID 32877691]; POLDIP2 (BioGRID) [PMID 32877691]; POLG (BioGRID) [PMID 32877691]; POLRMT (BioGRID) [PMID 32877691]; PPA2 (BioGRID) [PMID 32877691]; PPIF (BioGRID) [PMID 32877691]; PRDX3 (BioGRID) [PMID 32877691]; PREPL (BioGRID) [PMID 32877691]; PRORP (BioGRID) [PMID 32877691]; PTAR1 (BioGRID) [PMID 32877691]; PTCD3 (BioGRID) [PMID 32877691]; PTPMT1 (BioGRID) [PMID 32877691]; PYCR1 (BioGRID) [PMID 32877691]; PYCR2 (BioGRID) [PMID 32877691]; RARS2 (BioGRID) [PMID 32877691]; RNF123 (BioGRID) [PMID 29676528]; RTN4IP1 (BioGRID) [PMID 32877691]; SARS2 (BioGRID) [PMID 32877691]; SDHA (BioGRID) [PMID 32877691]; SHMT2 (BioGRID) [PMID 32877691]; SLC30A9 (BioGRID) [PMID 32877691]; SLIRP (BioGRID) [PMID 32877691].
MCUR1 interacts with STOML2 (BioGRID) [PMID 32877691]; TACO1 (BioGRID) [PMID 32877691]; TARS2 (BioGRID) [PMID 32877691]; TBRG4 (BioGRID) [PMID 32877691]; TEFM (BioGRID) [PMID 32877691]; THEM4 (BioGRID) [PMID 32877691]; THNSL1 (BioGRID) [PMID 32877691]; TIMM44 (BioGRID) [PMID 32877691]; TIMMDC1 (BioGRID) [PMID 32877691]; TRAP1 (BioGRID) [PMID 32877691]; TRMT10C (BioGRID) [PMID 32877691]; TSFM (BioGRID) [PMID 32877691]; VARS2 (BioGRID) [PMID 32877691]; VWA8 (BioGRID) [PMID 32877691].